integrin alpha10-beta1 complex
Rattus norvegicus, Gene Ontology annotations

An integrin complex that comprises one alpha10 subunit and one beta1 subunit.

Identifier: GO:0034680
Synonyms: alpha10-beta1 integrin complex
Parent terms: is a integrin complex
Aspect: cellular component
Evidence codes: IBA biological aspect of ancestor; IEA electronic annotation; ISO sequence orthology

Genes annotated directly (2):
- Itga10 (integrin subunit alpha 10): part of, IBA; IEA; ISO
- Itgb1 (integrin subunit beta 1): part of, ISO
